Organism: Homo sapiens
Source: miEAA, GO Annotations indirect mature

microRNAs (73):
hsa-miR-1200 hsa-miR-122-5p hsa-miR-1281 hsa-miR-1297 hsa-miR-183-5p hsa-miR-1915-3p hsa-miR-193b-5p hsa-miR-1976 hsa-miR-26a-5p hsa-miR-26b-5p hsa-miR-3135b hsa-miR-3145-5p hsa-miR-3170 hsa-miR-3614-3p hsa-miR-3652 hsa-miR-3655 hsa-miR-3691-3p hsa-miR-375-3p hsa-miR-4279 hsa-miR-4297 hsa-miR-4324 hsa-miR-4423-5p hsa-miR-4430 hsa-miR-4438 hsa-miR-4465
hsa-miR-4485-5p hsa-miR-4537 hsa-miR-455-3p hsa-miR-4639-3p hsa-miR-4722-3p hsa-miR-4726-3p hsa-miR-4777-3p hsa-miR-484 hsa-miR-498-5p hsa-miR-500b-3p hsa-miR-504-3p hsa-miR-508-5p hsa-miR-5089-5p hsa-miR-5186 hsa-miR-5197-5p hsa-miR-5571-5p hsa-miR-5581-5p hsa-miR-5697 hsa-miR-593-5p hsa-miR-6499-3p hsa-miR-6501-5p hsa-miR-6504-3p hsa-miR-6506-5p hsa-miR-6512-3p hsa-miR-6513-3p
hsa-miR-6516-5p hsa-miR-660-3p hsa-miR-6720-5p hsa-miR-6727-3p hsa-miR-6741-3p hsa-miR-6747-3p hsa-miR-6764-5p hsa-miR-6791-3p hsa-miR-6794-3p hsa-miR-6829-3p hsa-miR-6840-3p hsa-miR-6849-3p hsa-miR-6855-5p hsa-miR-6869-5p hsa-miR-6872-3p hsa-miR-6879-3p hsa-miR-6890-5p hsa-miR-7151-3p hsa-miR-744-3p hsa-miR-766-3p hsa-miR-767-5p hsa-miR-8062 hsa-miR-92a-3p

microRNA set: tRNA (cytosine) methyltransferase activity (GO:0016427)
